Disease: cardia cancer
Species: Saccharomyces cerevisiae S288C
Database: Alliance of Genome Resources disease annotations
Description: A cancer located in the gastric cardia.
Identifier: DOID:10548
Synonyms: Ca cardia - stomach; malignant neoplasm of cardia of stomach
Parent terms: is a stomach cancer
Evidence codes: IEA electronic annotation

Associated genes (2):
- MET13 (methylenetetrahydrofolate reductase (NAD(P)H) MET13): implicated via orthology, IEA based on MTHFR (Hsa)
- MET12 (methylenetetrahydrofolate reductase (NAD(P)H) MET12): implicated via orthology, IEA based on MTHFR (Hsa)
